Transcription factor: NKX2-2 (NK2 homeobox 2) (part 2 of 3)
Species: Homo sapiens
Database: TFLink, small- and large-scale evidence

Targets, continued:
ASDURF, ZNF516, YAE1, POT1, BMF, ZNF718, ZKSCAN1, TRIM52, KLHDC9, MECR, DPP9, EXO1, ZNF551, STRAP, RASA2, UBE2Z, PHF23, TRANK1, MACROD1, STK11IP, FHIP2A, DROSHA, FAAP24, SLC24A1, KLHL20,
NEGR1, PTBP2, ANKHD1-EIF4EBP3, MAML2, TRPC1, ARFGAP2, IL17RD, LMBR1, DEXI, CCRL2, RHOT1, AMDHD1, H6PD, SLC46A3, HSPA4, SIX3, TADA2B, CA5B, SPNS2, PPP1R15A, NMT2, POLR3A, TRMT2B, HDHD3, KPNA3,
NAA50, RER1, ZNF117, NEBL, MED10, DNAJB9, ZNF316, PLSCR3, FBXO45, STX16-NPEPL1, SP4, LZIC, GADD45B, SLC9A6, CNPY2, DPF3, MTARC1, ZNF354A, ST6GAL1, DIP2B, PTCD3, C8orf34, SLC25A51, CIMIP1, TMEM131L,
PDZD8, PPP1R35, IFI16, SNAPIN, RBMX2, GXYLT1, RDH10, YWHAQ, JMJD7, MPP7, MPLKIP, TRAJ56, PNRC1, RBMS1, NGDN, RCAN1, ITM2B, TLNRD1, LAMTOR1, GPR162, PSD4, ACOX1, TUBGCP6, MPHOSPH10, RALGAPA2,
RHOG, PRMT3, NADK2, BRD10, F8, ZNF677, NEFH, FBXO21, AGPAT5, EEF1AKMT1, ACADL, RFC1, TSG101, SRSF11, ZNF622, KCNH8, QDPR, EXPH5, GLRX5, DDX39A, MYO5B, ZNF549, CENPS-CORT, MTHFSD, MKKS,
TOP6BL, SLC22A5, MGAT4B, OPN5, GABRG1, WASHC2C, NDUFV3, GNA13, DRC9, COQ4, TM6SF1, SS18L2, PKP1, TBK1, GIPR, CREB3L2, ZNF556, NEDD4, SFTPA1, ABTB3, ESS2, PRPF4, NOP10, H2AC11, DNM3,
AK7, CEP131, GEMIN7, AQP3, ATXN7L3B, CCDC6, MICOS10-NBL1, RETSAT, RBM12B, CCDC80, ZNF594, LAPTM4A, ANKRD2, MAVS, PARP6, KHDC1, PIAS4, ZNF771, XIAP, CCDC192, TMCC2, OXSM, PKDCC, MCMBP, MN1,
PHLPP2, SUPT4H1, SPAG9, DCTN5, UTP20, RNF180, SCLY, BRINP3, MARCHF1, SGSM1, NCAPH2, CRTC2, TASP1, ZBTB11, USP22, AP3B1, KYAT1, BLVRA, C19orf47, E4F1, RIPK1, SMIM28, TMEM147, RAB11B, RIMS2,
EIF2B3, RNF145, HOOK3, WDR4, ZKSCAN2, CDH24, TMEM176A, CHCHD6, PARK7, ZYG11B, MSANTD2, RFPL2, PBRM1, STAMBP, NPPC, COPS2, SNX33, CCDC28B, ARV1, ROM1, EDN1, RO60, SNRNP40, PDCD10, CFAP20,
LIPT2, CLDN18, ROCK2, EMC4, MFSD2A, TMEM72, PRORP, TTR, LIX1, FGF7, SIRT5, SEMA4C, SFMBT1, NEUROD4, TFPT, MAGI3, ZDHHC13, SLC38A10, SND1, ID1, SLC17A5, EXOC3, DOLK, JMJD4, DRC7,
ATP1B3, CAPN10, ATP5MK, PLXNA2, FILIP1, PIKFYVE, LIG4, TFIP11, H2BC13, SHMT2, SLC27A2, DSG2, PUSL1, MINAR1, NEURL2, SRSF9, ZNF382, RPL18A, GAPVD1, KANSL3, MLLT3, FHOD1, NUMB, ZNF652, STKLD1,
ELL2, GPR157, PHF20L1, ING3, ZFP2, CBLB, ALG10, MORN1, CFAP95, SLC6A6, SGTA, TRABD2B, ZNF398, ZFTRAF1, ADGRE3, SLC17A1, ENTREP1, ZNF17, DNAI2, PARP15, SEC22A, VAMP8, IPPK, NKAP, POPDC3,
ACER3, C11orf24, TUSC1, XYLB, MED12L, FAM216A, UNC5C, SNX25, MYL6, BANF1, MGA, ZNF446, TMSB10, ISY1, KLHL32, VNN3P, SBK3, KIF23, ZNF362, TIAM2, FAM168A, NFIL3, EGR1, TOMM40L, ACO2,
ZBTB35, CXorf38, PLAAT4, TAB1, TMEM115, STMN3, FAM222A, HOXA3, MCTP2, PTPRF, ANKRD18B, PGM1, GNB1L, ZC3H11D, DENND2B, LRRC40, BAIAP2L1, TOP1, WASHC4, RIIAD1, MINDY1, PSIP1, MRNIP, CCNJL, SNRPF,
CD164, ST3GAL1, PDE12, CLK1, PSMC3IP, PRELP, CCDC134, IRAK1BP1, BTBD19, ZNF846, PCDHB6, PTMA, SRRT, VAT1L, DSTYK, SLX9, USP6NL, LIN7B, FANCB, TFG, STRIP1, GPC2, P4HA1, MTFR1, TMA16,
DIAPH1, NRROS, PAICS, TESK1, SYT7, MEGF9, AGA, ADHFE1, ATG2A, RABGGTA, SC5D, CTDSPL2, TYW2, RAP2B, HTR2A, RPLP0, POU2F1, HNF1A, PRRC1, B4GAT1, BRPF3, CIAO2B, ZNF852, SYT5, YME1L1,
FAM53B, ANK2, FJX1, POMP, WNT2B, MARVELD3, WASHC3, FAM135A, SCN3A, CLPP, TBCCD1, GRAMD1B, ARHGEF17, SDSL, BLTP1, NOC3L, SPATS2L, FUBP1, NR6A1, TSLIG3A, PROCR, NDFIP2, RPS7, PDK2, MRPS11,
SMPD2, ZNF671, KDELR1, CALR, HBP1, KCTD21, RPL11, RBFA, ASIC1, BRWD3, ABHD17B, PRKCE, SAC3D1, TGDS, AKAP11, ZSCAN30, ARRDC3, DAPK3, RPP25L, NOSIP, TRIM3, MPPED2, ZNF749, AKAP1, TMEM160,
STAT4, SSBP4, PTPRO, GALNT7, TMEM140, LTB4R, PIK3C3, POMT1, EIF1, DCP1B, SRRM4, FGD1, KRT4, SMCR8, NIN, PRRC2B, PRPF31, ANXA6, CHST2, PPIL2, RNF216, RIMKLB, ANKRD23, TDP1, UBL5,
PROX1, SNRPG, SLC9A4, MMAA, VPS33B, TBC1D22A, PLXND1, MMP26, ETFDH, SGK2, PUDP, BCL2L1, MLXIPL, FKBP1B, MVP, GAR1, ZNF432, CIAO2A, NES, NSUN2, PSMC6, ZNF835, SOWAHA, ZNF136, MYCN,
PASK, CD59, DENND6B, MOCS2, RCL1, IL23A, PLEKHG2, PANK3, WDR1, TRAK2, NBN, H2AZ2, LRIG3, TM2D1, DHX34, TMEM33, GALNT10, SACK1D, METTL15, IFT57, CFAP298-TCP10L, IGFALS, KCNAB3, NECTIN2, CFAP47,
CCDC183, BRAT1, GNPNAT1, PXMP4, ORAI2, C5orf22, GEN1, CNPPD1, ARPIN, MGAT5B, PABIR2, NBEAL2, NALF1, ARRDC4, TMCO1, KIF20B, CDKN2AIP, ARHGAP18, IDH1, NKIRAS2, PSMG1, SLC2A14, CABCOCO1, ENOX2, GALNS,
ZNF34, AFDN, CALCOCO2, TLL2, DCTN3, HEATR3, RNF166, IMPDH2, MGRN1, SLC16A11, IKZF5, DBI, GNG3, BIVM-ERCC5, TMEM131, NFYA, DELE1, LGALSL, SDK2, GPR137B, AKIRIN1, LRR1, SANBR, ZMAT2, MED25,
SMO, MRPL51, DARS2, LMTK1, SNX11, KATNB1, P3H4, WDR89, ECM1, MRPL17, PTGES3L, SH3BGRL2, HAP1, CD248, RHOB, FAM81A, PPP1R14C, JMY, DMTF1, CEP83, RPL36, RGS14, SF3A1, SMARCA4, MLX,
UBE2J1, CREG1, ACAD10, SNAP23, CRACR2B, CCDC81, SMAD1, ZNF318, TEP1, RTN1, NIP7, SPATA32, SHISA6, SETD9, SEPTIN2, KRT10-AS1, BICC1, LOC100505841, TEX55, SH3GLB2, LAMA3, BORA, SAP130, TMEM61, HSD17B11,
BLOC1S2, C1GALT1C1, TNFAIP8, GPR52, CD209, SNAPC2, GCA, SCRN1, PACSIN3, BABAM1, ANKRD31, SIVA1, HESX1, VSX1, C6orf62, YTHDC2, DHODH, FRY, PTEN, MRTFB, TMEM9, LARP1B, ZBED6, APRT, ZDHHC16,
DENND5B, KCNJ10, PLCG1, DGKB, RBM11, KIAA1191, TADA1, GIPC2, RSAD2, CTH, LPCAT3, CNIH1, RPRD1A, FBF1, CHCHD4, RPS6KB1, PMPCA, ZC3H12C, PACS1, TGS1, RANGAP1, DERPC, THSD7A, GNB1, FAHD2A,
YLPM1, ATAD2, CCT6A, CRACD, ANP32E, TMEM179B, ASPDH, BOD1L1, TMEM69, UPF3B, DGUOK, SLC9B1, HSPB7, UBTD1, ZDHHC18, RGCC, ZNF630, ANGPTL5, SCYL1, ACP2, LOC730098, URM1, SAV1, MAB21L3, MRPL49,
USP21, FKBP14, TMEM154, COL4A6, TMEM198, LRRC41, MAPK9, ACTL10, CARD10, MTG2, CXCL1, HSPB6, GRAMD4, CFAP61, HSPBAP1, ZSWIM1, PRMT5, RAB3A, TRPM7, HSP90AA1, TMEM272, ATP5MC1, CCDC66, MOSPD1, CITED2,
THEM6, ENPP5, POGLUT1, CRYGC, COX7B, IGBP1, DHX57, ZNF197, LOC102723971, KDM3B, LRP12, PPP1R7, BTF3, KDM4A, BLOC1S4, RSPH1, VPS8, MARCKS, C11orf98, PPHLN1, RTKN2, WNT1, RNF149, NAA25, YARS2,
CCDC126, SKP1, PM20D2, ZNF8, NR4A1, SELENOH, HNRNPC, ZNF740, TEAD4, CTBS, KNSTRN, NAP1L5, ZSCAN32, SAMM50, ZSCAN20, RND1, EEF1AKMT4-ECE2, GSTA4, LRGUK, RNF114, TACO1, SDHC, ZFYVE21, PEG10, ADGRA3,
ARHGAP28, SPATA33, LRRC23, ATG14, SNRPC, FNDC3A, CCNDBP1, TRMT61A, AGPS, PCK1, IGLV1-47, CSF3, HM13, RTP4, ZNF578, AXDND1, ZNF396, OTOGL, TMEM128, ZNF607, CCDC102A, EMG1, RNF215, NME7, HMGXB4,
PIGN, COL28A1, MRPL3, VMA12, COG3, SEMA4B, PSMA7, ASB4, SYNCRIP, CNOT9, HTR1A, SLC12A1, THYN1, RNF141, TTPAL, MRPL28, CDADC1, PRKAG1, CEP295NL, KCNQ5, RNF157, VPS13D, ORC1, VDAC2, TSSK3,
RARS2, ELOVL5, HINT2, MTERF4, UNC80, ZNF33A, CLEC16A, EIF3J, SMC1A, LMNB2, SKOR2, MICAL1, RPTOR, JARID2, FBN1, SLC39A6, SEMA6D, ANKRD13A, ZNF491, SPOUT1, TG, ZNF134, RP2, PITRM1, MLPH,
BMP6, DPP3, TAF4, CDC42SE1, FOXH1, RAB3C, TMEM65, LRRK1, PIM1, MEF2B, NAA15, ATRIP, YWHAG, DFFB, LRSAM1, IFFO1, MMP15, PDK3, TAF1, METTL25, MDM2, GBF1, SOD2, ZBED3, ABL1,
ANKRD50, ZNF7, TTC29, C4orf36, VLDLR, CCDC92, CD82, RGS16, CDK18, SDC2, CCNB2, KXD1, WDFY3, ZNRF1, ZNF195, GRIK5, DNAH6, CAP2, CLDN25, BAIAP2, KCTD5, COL22A1, MACO1, SNX5, SPAST,
MCRIP2, UBXN2B, TTLL1, EAF1, DGKE, SYNPO2, RNF128, TWF2, CYREN, KCTD13, FIMP1, PIGO, RPS6KB2, RAB27A, CCNYL1, RYK, CTF1, TYW5, WDR91, UBE2J2, TXNRD3, NAV3, RPS21, ZNF569, CACTIN,
MMACHC, MTF1, DTWD2, XTBD1, EFEMP2, RAB3IP, DEFB113, SIRT2, SCGN, ALDH1B1, TMEM229B, IGFL4, HSD3B7, SLC24A3, CFAP97, ZNF768, PALS2, LRCH4, IMPA2, TAOK1, ERBB4, FAAP20, RGS10, ZNF181, GID4,
TRIM28, AMN1, GOLGB1, ORC4, FPGT, RFC2, MAML3, UBIAD1, HIVEP3, ITPKC, ZNF3, RRM2, CCDC59, CHRNA9, PCDHA4, SERP1, UGGT1, LSM14B, ANXA1, MAN1B1, ADPRH, PTMS, KCNF1, AP3S1, AMIGO1,
TTLL6, ANO10, WWP2, NT5DC1, DHX8, FBLL1, ARID1A, CSPP1, PPM1G, PRKACB, TFAP4, GPAT3, UNC5B, VSTM2L, KRTCAP2, ZNF691, SEMA3D, TNR, ELL, TGFB3, CLNK, SCAPER, LRRFIP1, CD63, AAK1,
MPZL3, RSPH4A, DHX38, RAB23, ATG7, PCBD1, CTNND2, MRPS22, PAPOLG, SMYD5, GPR87, CRADD, NICOL1, C8orf82, ZNF445, CELF3, DEPDC1B, FASTK, BHMT2, PRPF39, SKP2, CASTOR1, ID2, EME2, TMEM120B,
PLPBP, DNAJC25, SDHAF1, RFX7, BLMH, MOSMO, RNF208, CAB39, ATP5F1EP2, ANKRD10, BROX, DEPDC5, PMM1, H3C1, CADPS2, IL12A, ZNF791, SERPINB2, CST9, RPP38, NUDT5, IZUMO4, KIF2C, CCDC184, SEMA3G,
DRC2, ZBTB7B, BAD, OGFRL1, XPO4, SPDL1, TULP2, AKAP5, NENF, VRK3, MYO7A, GATAD1, FAM229B, SEMA3A, ELK4, GRIN2A, ZBTB44, ELAC2, MYCBP, PAF1, GPRC5A, STK16, C6orf52, AKIRIN2, C17orf75,
KNL1, WDR55, STOML1, LRRCC1, CDC16, ZRANB3, SLC18A2, ZNF268, KLHL18, GRWD1, PLA2R1, DNMT3B, ZNF625, NDUFS1, ATG13, BTAF1, ITPR2, RGS9BP, ZNF709, MBLAC1, RBM46, TIMM17A, TRAF3IP2, RNASEL, BRCA1,
PLAG1, PDCD6IP, SMC4, CASP9, SPATA4, PSPH, HEG1, OTULIN, SEPHS2, DLG4, TRIM4, TMEM74B, PKHD1, MRTFA, PRKAB1, CATSPERD, RPL8, TTC5, ARIH2, HPS6, CCDC141, MOB1B, AEBP2, NEK11, ZNF680,
DMC1, PMF1, CCDC28A-AS1, SURF4, WDR70, PCTP, RELCH, TBC1D10C, MLYCD, TRNP1, MEIS1, ZNF224, MYL12A, GADD45G, INVS, SIAH1, CAND1, MUC1, ZNF843, SRRM3, BCKDHA, C17orf100, ETNK1, CFAP68, FEM1A,
KPNA6, ZNF788P, TFE3, FAT4, MARCHF4, KIAA1549, MRPL9, FBXO11, MAP2K6, MAMSTR, CELSR3, TIMP1, CAPN7, ZNF442, SLC33A1, NOB1, ZC4H2, NAE1, IDI1, SMARCD2, KCNJ2, ZBTB3, MYD88, CIMIP2C, TBL1XR1,
MESD, GCC2, ZNF512, F2, CSDE1, DDIT4, MTA2, UPF2, ADRA1A, CAMK2N1, SEL1L, DUSP2, PSMA3, CCDC38, CHST12, TMEM250, SH2D5, CDAN1, IRAK4, CIB2, SGK3, TAF12, SNRNP200, BCKDK, RPL17-C18orf32,
MTARC2, PPM1B, KLF11, SGO1, VGF, VPS26C, ZNF654, VASH2, TEFM, GPR85, CITED1, COG8, FBXO5, SLC10A7, POLR2G, USP38, FAN1, WDR12, PPIH, IFNAR1, CACHD1, MORF4L2, RNF126, TBP, DMAC2L,
CCDC174, MANBAL, GATB, ALDH1A1, LRRD1, TREML4, TCF7L2, URB2, GOLM2, IGF2BP2, CCDC127, SLC25A38, CENPB, ZNF449, RBM10, SEC11C, BORCS6, SLC18A1, SHC4, SUDS3, GTSE1, FCRL6, HEXIM1, UGGT2, NOP14,
SFTPA2, TOX4, ANGPTL1, LIPC, ARPC2, SMIM13, SETD1A, BFSP1, CDK5R2, ANGPTL4, DNAJC22, KAT5, WDR82, CHPF, ZNF480, SERGEF, ST20, EPG5, LARGE1, KHDRBS2, PCDH9, INO80B, FGFR2, ZNF555, GK5,
FIGN, CNTROB, RPAP3, SLC35B3, SRRM2, FLYWCH2, STK25, EML5, UCN3, VPS13B, TCEAL8, TUBE1, COL4A5, DCXR, AFF1, MDH1B, ZNF850, TMEM132D, GRIN2D, CBARP, SLC22A4, MX1, SIDT2, RECQL5, KCND1,
PPFIA2, RANGRF, PPIF, NFKB1, C9orf85, ZNF599, COA3, KPNB1, FOXD1, ZNF343, C7orf57, WLS, IMMP2L, PLCL1, GTF2F1, ADAMTS17, ITPRIPL2, WDR86, MAPK8IP3, SCAF8, VPS29, PLCD4, ZNF24, LDLRAD1, SLC35G1,
RBM28, BLOC1S5-TXNDC5, IQUB, MGARP, AP1S1, IRS1, COL27A1, HIC1, TIMM17B, KIAA0408, SLCO4A1, MAGI2, HSDL1, CH25H, RAB4A, DCTPP1, CLDND1, RBMXL1, PABPC1L, SLC23A3, FAM194C, NCAPG2, TTYH2, MOGAT3, MORC2,
NPL, UFC1, C3orf52, TMEM212, CCDC28A, GMPPA, TRPC4, SCPEP1, FBH1, SEC24C, CTNNAL1, TMPO, C11orf68, CIT, VPS18, SPCS1, SUCLG2, AHDC1, POM121L2, AURKB, PLEKHH2, SNAP25, SCIN, UQCC6, INO80B-WBP1,
ZNF844, TCIM, FAM221A, RNF103, RNASEH2A, TOGARAM1, EPC2, TAF8, USP37, NINL, PLEKHG7, STX18, FZD2, MORN3, GVQW3, NCMAP, KCNG3, GOPC, POC1A, KDM1B, EMC2, MTRR, MC4R, OPA1, PACSIN2,
SSTR2, SLC66A3, SLC27A4, CAMSAP3, ZNF501, TMEM248, DAPP1, ZMIZ1, BHLHA9, SCML1, NHP2, POLE, CC2D2A, DHTKD1, GSTP1, PFKFB4, WDR17, ANKRD16, PRKCSH, AP5Z1, ATP6V0A1, CDCA4, NACC1, CWC22, MID2,
CCND3, PURG, ABL2, RAPGEF6, SLC35D2, DCAF5, TRGV1, INTS9, DCTN6, MIOS, SERPINH1, SRP68, ZNF20, TMEM92, WDR75, CC2D2B, SLC26A2, RAB1B, ANGPTL2, SOCS5, LGI1, UBE3A, MARCHF6, SLC25A10, ADAT1,
NMRK1, PPM1K, TSPYL5, ALG8, ARFGEF1, CBL, TDRP, MRM2, POLRMT, DRC8, NBAS, ZNF257, ZDHHC20, TIAL1, TENT5D, PRPF38A, CCDC138, CSTB, CES2, KDM5C, BMPR1A, SLC25A19, SUPT20H, VPS54, PPIP5K2,
WEE1, GMPS, DDX10, ZNF862, NIPAL3, CRTC1, EYA3, RCC2, U2AF1L4, NFATC2IP, KRABD3, PRDM1, MAT1A, CASP7, CAPN2, EVC, OBSCN-AS1, BBIP1, ALG5, ZNF624, CIAO1, MTPAP, IPO13, SHISAL2B, DMRT2,
BTN3A2, XPC, AQR, TMEM42, TRMT61B, DAGLB, DNAJC16, TSPAN3, MT1F, MTMR9, TNFSF10, C2CD3, SAE1, SRSF7, RIN3, SCML4, TAF2, B4GALT1, SUV39H2, TXLNG, TAF13, HIGD2B, GPR183, CA14, UCP2,
PLEKHA5, HYAL3, MYO5C, SLC7A6OS, BTG2, ZNF266, SLC35D4, RFC4, ZSWIM9, CFAP20DC, ARL16, EEF1E1-BLOC1S5, TUT4, ATG2B, LIAT1, SPIN2B, CETP, HNRNPD, B4GALT7, R3HDM1, CRIPT, ZBTB2, C17orf113, TRMT10B, UBE2K,
PFKFB1, CHRNE, RPLP2, OSBPL8, MAST4, ANKFY1, JADE2, ZNF625-ZNF20, MTCH2, TLCD4-RWDD3, DEK, CFAP410, KRTAP21-3, DEMA1, CWF19L1, C15orf62, KANK1, GPR108, VMA22, MTUS1, DYNLT1, HOMER1, XPO1, ASH2L, PTGES3,
CDH23, SCOC, MRPL14, RNF169, C2orf81, ZNF793, SLC19A2, TXNDC12, EPSTI1, RELT, C2CD4B, TRGV9, ACSS3, NUDT1, ZNF202, KATNBL1, ZMYM6, PCYOX1L, TMEM95, CYB5A, SOAT2, PRRG1, UBA5, CACNA2D1, GNL1,
SGMS2, CDYL2, ARID1B, DCAKD, SRD5A1, HECTD3, APBA1, ZNF681, PMVK, TMEM174, MDK, TRIM23, HDGFL2, KCTD10, RTRAF, PCNX2, INTS4, EIF4A1, OSR2, FNBP1, RSPH14, AAMDC, CDK5RAP1, VPS11, TICAM2,
SPATA20, GNPDA2, ANKRD6, NRBF2, KLHL2, UGT1A6, FBXO15, ERCC8, SETD6, REEP2, PFDN4, MAGEH1, SMAD6, CLDN3, SAMD10, PPP1R9B, PTPN6, ICA1, EEPD1, LCMT2, NUDCD3, CCKBR, MRPS26, RTL8C, OTUD3,
ZNF804A, RRH, NIM1K, TRIM2, INTS1, DLST, ARID3B, KDELR2, ZNF222, MKLN1, MIB1, LRRC8E, GPR180, KCNH3, PURB, ELOC, PHF12, STX19, STK4, HPCAL1, GLDC, BCL2L12, GALNT12, NOL11, TRPT1,
DGAT1, CCDC171, CDR2L, MAFG, DRG1, CDKN2B, AFG2A, DYNC2I2, SEC13, SNAPC1, ADPRS, SCN2A, TKFC, EBF4, ZBTB33, KDM7A, PTPN12, CEACAM19, MIA2, MSMP, SLC38A8, TMEM187, ORMDL2, KATNAL1, NAPA,
NDUFA9, LGMN, ATP5PD, BBS9, BKGD, LPIN3, ZFP36L2, MIGA1, PSMG4, GYS1, C20orf96, NDUFA2, ASH1L, LXN, ZEB1, ZBED4, TBC1D12, OAZ2, POLR1E, QRICH2, ELAC1, SERPINE1, TIMM29, UBE3C, DRG2,
FKBP4, PCDHB1, CAP1, LZTFL1, SLC39A3, FUS, TPH2, RAB30, MARCHF2, AARSD1, WRN, ZNF563, NEDD8, FAM91A1, TRAJ21, ANAPC15, CMPK2, AKAP13, FLII, MCCC1, TDRD3, CCDC137, RBM8A, KCNMB4, LONP2,
ENTPD6, ABHD18, KRAS, LRP8, EMD, SNAPC3, CFAP100, SLC7A7, CPSF7, RPP30, NANP, COTL1, TEKT4, RUBCN, TOR3A, PTPRD, LNPEP, CRTAP, WDR31, IFI44, SNRPB2, RCAN3, SEC16B, KPTN, ZNF324,
BTBD6, SPOPL, ZNF628, STEEP1, KIF21A, YPEL5, EXOC7, RPL13, ZNF10, TMEM243, EIF3D, DAB1, PLOD2, SRP54, TUBA1C, GALNT6, MAP3K21, BHLHE41, MCU, TMEM102, ANKRD13C-DT, NDUFA5, MEIG1, EI24, MYLK3,
ZNF710, COG6, DYRK2, ARID4B, EAPP, TMCO6, VNN1, TMEM116, MPRIP, PCDH12, IGSF9, MOSPD3, DUSP1, BRK1, SF3B5, SLCO2B1, PITX2, LRP5, NELFA, FBXO44, JMJD6, WWOX, KLHL17, UBR5, PABIR1,
VPS37A, PHOSPHO2, KCNA6, UBC, EMX1, ZNF559, SLC17A6, PRICKLE4, MAN1A2, CALR3, RTEL1-TNFRSF6B, DDX46, CCNO, C2orf68, WDR18, SLC25A35, PFDN5, SYNJ2BP-COX16, MRPS18A, NTRK3, OGDHL, CBX6, GUCD1, ZNF682, SULT6B1,
IL1RAPL1, CIPC, LRRC4C, RTL5, CISD1, NPM2, XPNPEP3, CHMP5, SELENOS, FBXW9, TCHP, TP53, MTM1, PARP4, SEC24A, SECISBP2L, PMS2, PNPLA8, SP8, ENTPD2, RSRP1, PIK3IP1, PAPSS1, DTL, FKBP7,
SNRPA, TRNT1, TOMM40, TEX52, G0S2, COQ10A, ZNF780A, SNX21, PSME1, RARA, GET4, ACADVL, NCK2, CCDC61, HDAC6, ARHGEF28, ENC1, RAET1G, UVRAG, RNMT, MANBA, TMEM254, ARHGEF7, ZNF474, TCF25,
PARP1, NPRL3, HSPE1, RDH14, EFCAB14, TSPAN15, MACROH2A2, ACKR2, WIZ, SEM1, CARINH, ZDBF2, XRRA1, USP30, YRDC, MMS22L, DFFA, MCEE, NNT, TEX44, ZNF92, RAB11FIP3, DNASE1L1, FAM193A, NT5M,
SLCO3A1, TPGS2, RNF2, ZNF184, GTF3C1, PDIA3, RAC1, GRIPAP1, KRT222, TRUB1, TMOD2, HAGHL, MAML1, CRLF3, ZNF528, DGKA, DRC12, PAPSS2, GDAP1L1, GPR27, NAB1, PRXL2A, PLPP1, PPIL6, WDR45,
ASPSCR1, AVPR2, BCO1, ZNF175, EZH1, RIPK4, AEN, HMBOX1, FCSK, EIF4G2, GFOD1, CTU1, SLC9A7, CRPPA, FERRY3, RRAGB, RNF8, SNX13, PNMA8A, TCF7, PHF20, FGF16, MCM2, HSF2, FMOD,
CHURC1-FNTB, AP1S2, ZNF69, TRIM44, LRRC8B, TRIR, MFN2, RHOBTB3, KIRREL3, GLYATL2, ARHGAP1, MPHOSPH6, HEMK2, KCTD9, DNAH12, CXXC1, PJA2, TMEM41B, TNFAIP2, MANEA, GOSR1, GJD2, PMS1, CD2BP2, GRAMD1A,
CFAP97D1, ISL2, KIAA1328, DNAJC18, MAP2K2, GINM1, STARD4, NFX1, BAHCC1, TAF3, RAD21L1, NUFIP2, CCND2, MTG1, LRWD1, MRPS21, PKP2, NME4, PHKG2, PALM2AKAP2, ZNF576, DCTN1, C5orf34, TMEM185B, MKNK1,
LUC7L2, RNF187, ADA, NDUFA10, SMC6, SPHK2, HERPUD2, CLASRP, ENPP4, PKN2, HOMEZ, DPYSL4, STARD10, EFCAB11, DCAF6, PDCL3, GON4L, MICALL1, PPP2R1A, ARC, LTN1, CDKN1B, THAP8, ZNF235, EXD3,
MRPL21, TBC1D20, HMGN2, MOB1A, DENR, MNT, KLHL11, DACH2, GYG2, CFAP45, PRDX6, ZMYND8, FOXO6, NT5C3B, PCBP2, LUC7L, NLGN2, COX18, FBXO7, SEPTIN8, OR51D1, PTCD2, KPNA5, PCGF6, ZNF726,
ATP5F1B, ACAD9, AGT, NPHP3, UNC5CL, AP3M1, MICAL3, TMEM52, MYORG, GNAT2, TIMCC, PIGY, SMC5, UNC45A, ZNF408, CIMAP3, RIOX1, E2F2, KCNN3, DNAI3, MCM5, RPUSD3, EXOSC6, CKS2, FAM89B,
NQO1, HNRNPH2, COX16, SLC2A9, AKAP9, PCARE, IQGAP2, ZFP36, ACTL6A, NABP2, EIF4EBP3, COQ5, DPH3, C8orf76, GPR173, CHAF1B, VIRMA, NLN, C8B, P2RX2, MPHOSPH9, TUFT1, TMEM169, TMEM242, NDUFAF7,
RCC1, PPP1R12A, VAX2, TMEM164, DTNA, ULK4, DVL2, MNX1, SF3B4, LDHA, DNAJC5, BRF2, ACOT8, TMEM175, BCL2L14, RBM4, RPS27, GDAP2, TBCA, SEPHS1, CHMP4C, KCND3, PROK2, UBE2S, HCCS,
SLIRP, RCHY1, HACD1, EIF3B, ZPR1, ATP6V1G1, ZNF106, FMN1, PSMD6, ERV3-1, RPL18, RPS2, PPP1R8, PARP14, COBL, HMGN3, TEX2, RNF113A, F10, ANKDD1A, RTL8A, SCGB2B2, IGLV11-55, COA4, CLINT1,
SLC16A13, PEX11B, CEP57L1, SLC38A4, AANAT, FLT3LG, FTCDNL1, KCNJ3, EOLA1, SCFD1, PCDHA3, ANKRD13C, YY1AP1, EML6, ARF3, NADSYN1, UBE2F, FOLR3, ALKBH3, MIER1, PINLYP, DSTN, CACNA1D, RPS27L, MRPL19,
VSIG10, PRPF19, RNF38, ZNF675, RAB11FIP1, SRR, SAYSD1, RNF152, ZMIZ2, CC2D1B, RMI1, CD36, SDHD, ZNF135, MIA3, C12orf43, BBS12, CWC27, PDK1, FNTB, SRSF2, MXD4, POMK, SLC30A7, KIAA2012,
RELL2, IFIT1, COMMD9, TUBA8, POLG, SPTSSB, SLC3A2, NXT1, CLDN23, MIMS2, ATF6, DUSP18, PPP1CC, IKZF4, CAMLG, EMSY, IPO9, BRI3, DPH1, SAPCD2, SPAG8, PFN1, CYB561A3, CNPY3, SIK2,
NFKBIB, CCDC30, SELENOK, WDR35, CHSY1, MNAT1, PSMC3, EFNB3, TMEM218, POLR3D, SAAL1, SAP30L, TMX4, ADAM9, H2AC25, IL20, NOP53, EIF2AK3, CFAP141, IPO8, SLC4A1AP, ZNF383, IL38, RPP25, SPR,
PLEKHA7, ZDHHC24, GLCCI1, CAVIN3, DNTTIP1, JPH1, TCERG1L, FNDC5, SLC38A2, STARD3NL, SYMPK, TMED6, SLF2, NBEA, ZFYVE26, TIPIN, VTCN1, ZNF878, CDHR3, UNC119B, CTNS, PHTF1, FANCM, GRB14, NXF1,
GAB2, TMEM70, DDA1, ATRAID, FKBP9, HNRNPM, SMUG1, LRPAP1, FZD7, GTF2E1, WAS, GLRA1, GOLT1B, C8orf48, ACTA2, KCNC4, TCEANC2, PKNOX1, PARD3B, CDS1, MAP1B, TAGAP, HIKESHI, SPPL2B, ASCC3,
ZC3H18, ZNF35, SRSF5, GABARAPL2, FRAT1, SLC25A24, RAPH1, TRAV13-2, SPG7, BATF2, SECISBP2, LTV1, PPP1R12C, OVCA2, PRPF3, APLP2, RAB10, MED6, C3orf62, DNAJB1, PIR, ABCA1, COQ7, CFAP69, ACTR3C,
LLGL2, INAFM1, DYRK4, ACBD7, RIPK2, PDLIM5, RPL19, COQ2, CTSH, FBXO28, TSR2, GMPR2, SIAH2, ING1, LHFPL5, MORN4, SERTAD3, ADCY3, SPEF2, TMEM121B, ZNF775, RET, MFSD1, TRAF6, MZT1,
C16orf86, CC2D1A, ZBTB34, SLC30A1, STK10, GPHN, ST3GAL2, FAM161A, POLR3K, ZNF827, TARS2, ZDHHC15, C1QL1, EFHC2, MLIP, KIAA1143, TFF3, PRLHR, CREB3, CCDC85B, ULBP3, NDUFA6, NKTR, SLC52A3, MORC4,
NUDT17, GRHL3, RPL7L1, ERICH3, TMEM205, GATA6, CCSER2, TPD52L2, ESRP1, ZNF142, REXO4, CA2, THAP7, BLOC1S3, ZNF334, PPIG, ZFAND5, TTL, DDX42, CLPX, KIAA0513, THAP3, UBE2G1, PTGR1, DYNC2LI1,
RPL41, ASB7, CHMP1A, TTLL11, KNOP1, ZBTB4, GNAQ, SNRPD1, NONO, MTX2, TGFBR2, SLC44A3, H4C1, ALCAM, C1orf210, HAS2, ZNF320, AP5S1, HMGN5, ZNF766, ATF7, XKR4, ZNF592, RIC3, ACLY,
SNX30, SAMD9, TMOD1, NRF1, DSE, EPRS1, UBE2I, MKS1, ODAD3, PPA2, RIPPLY2, REEP3, PIMREG, CHUK, CENATAC, CDKL2, PTPN23, DCPH1, GLRA2, APOLD1, ZNRF3, PSME2, ZNF610, CSMD3, ARPC3,
INS, C5AR1, TTC3, NPR3, COIL, CDK5R1, NRXN3, PDZRN3, SMIM26, FIBP, CBLIF, C9orf40, TBC1D10A, CCDC117, ARPC4, GNMT, SLC7A5, ADARB2, SF1, SLC25A42, LRRC32, B3GALT2, MDH1, RMC1, ALG3,
BEND5, PRDX2, ZNF570, MRE11, MMP16, CCDC68, AGO3, HSPB1, DZANK1, ANAPC13, GAN, SENP3, ZCCHC2, UBE2M, SERF2, INS-IGF2, TRAPPC1, CNOT12, GPX4, CHAC1, CFAP90, EIF2S2, ATL1, UNC50, STEAP3,
ZNF420, PGRMC2, PGBD1, C1orf53, VWA5B2, QPCT, ZNF879, ZNF251, CALM1, DENND3, RAB7A, PDE5A, HAUS3, CENPL, IFT140, LCA5, SPINK13, POLR3H, AP2M1, LRRC52, CALU, COX11, TEPSIN, CDH10, GTF2H1,
EIF1AX, ITGA9, RRP12, FAM227B, PPP1R3F, CENPH, RAD51AP2, CNIH3, SOAT1, SAP18, RBM6, CTTNBP2NL, PPCS, GCLM, PHF13, UBA6, LAMC1, EMP3, XYLT2, JAGN1, THEM4, TRAM2, SHOC2, TMEM177, SAR1A,
PIGA, UBA1, USP28, TSHR, PPP6R1, CYP2R1, RBPMS, SLCO5A1, BCAP31, GNRH2, ERG28, COPB2, ATP6AP1L, AZI2, STXBP1, COXFA4, TCERG1, C1orf232, METTL16, SLC16A10, ATG16L2, HMMR, WDTC1, NCAM1, CMAS,
ZNF354C, CFAP36, SBF1, SPECC1L, LMLN, RNASEH1, PFKP, PCIF1, CLCN3, NOC2L, C3orf38, SEC24B, WDR93, ICAM1, GADL1, SERINC4, FAM24B, RWDD3, TUB, GPR75, CROT, PELO, ACOX2, POC1B-GALNT4, EIF2B1,
CTNNBIP1, MANSC4, TM9SF3, FBXO47, NUF2, RFXAP, OCC1, ZNF621, CNIH4, ZNF45, ETAA1, BRIX1, MTFR2, USP12, MRPS30, ABRACL, STK17A, PTPRN, SH3GLB1, DNAJC19, SYNJ2BP, RASSF8, NDUFB9, NKAPD1, BIN1,
ABCD2, EDEM1, NSDHL, MYG1, CPO, TNFRSF18, FAM78B, ACADM, KCTD3, ARB2A, XRN1, RIC1, LCN12, CSGALNACT1, KIF1A, ZNF189, ZSCAN31, ADGRL2, EIF3G, INSIG2, IL15, CBLL1, MED4, KMT5C, GLE1,
C1GALT1C1L, CASR, DNAJA1, OSTC, MVK, ZWILCH, CETN2, KAT14, ESRRA, PTPRJ, ACHE, TPPP3, THBS4, CDH15, SRGAP3, NDUFA8, ECT2, ATP13A4, URGCP-MRPS24, G6PC3, CCDC15, MRPL27, EPHB3, EPHA7, SCUBE2,
FLRT3, EIPR1, ZKSCAN7, EPM2AIP1, TRAV9-2, NSUN7, KDM5A, TSLIG3B, NAA20, DCUN1D5, MICU2, MAP4, JKAMP, PDZD7, THAP10, SGIP1, KATNA1, SYNE4, NCK1, ENO3, ZNF439, MVB12A, CCNB1, RPL5, BST1,
BTG1, TMEM18, TRAV2, ZCCHC14, PC, ZFP14, PFDN2, COP1, CHLSN, BCAM, INO80D, SLC2A6, MICALL2, AUNIP, GLB1L3, ZNF784, DNAJC13, ATG10, C2orf80, SPATA2L, EIF5A, DTX3L, SSH2, MFSD8, ARID4A,
FBXO17, CPLX1, DNAAF6, JAM2, CCDC25, KIFBP, ASB6, TTK, CLYBL, SLC9D1, SNN, PPP2R5B, FFAR4, SLC35E1, ZFAND4, ORMDL1, CAMTA1, PGP, ZNF792, SETBP1, SCG3, HAVCR2, HSPA14, SPC25, GHR,
PRR15L, BAZ1B, XKR7, PPP1R13L, MT1E, KHSRP, FERMT1, SEPTIN12, GGH, RPL34, HIF1A, AHSA2P, KDM6A, LUZP1, ZBTB47, RAB26, TROAP, BLTP3B, CCAR2, TPM4, SCLT1, NUAK1, NELFB, KDF1, LRRC57,
RBM43, ARMC10, FZD8, POU3F2, WASF3, ZMYM5, FASTKD1, ZNF12, C19orf53, PIGL, SP7, FOXQ1, COMMD1, PRSS22, LOC112694756, KRT18, TRIO, ZNHIT6, ACADSB, SMG9, RAB21, EOGT, CCDC86, ZKSCAN3, RPS6,
NCLN, ZNF616, PHLDA3, SLC37A3, NYNRIN, REPS1, UBB, MRPL58, C11orf16, ERO1A, TOM1L2, ATP8B3, GNAT1, ZNF678, EEF1B2, APPBP2, KMT5A, CLTC, APBB3, TMEM64, LINC02694, STOX2, SH3BGRL, C1R, P2RY1,
ZMYM4, LYN, ZNF721, MLF2, ARMC6, PACSIN1, UBR4, SCAF1, GHDC, NAPG, KLF10, HINT3, NAA38, PWWP2A, ZFYVE9, NR2C1, ATP6V1A, DHX30, LAMP2, ZNF280C, DACT3, TSTD2, KANTR, FAM76B, COQ6,
HYOU1, GUSB, NEK1, AK4, GDE1, YOD1, MDM4, KLHL7, UTP6, VAPA, NEIL3, IER5L, ZDHHC14, SRSF1, CAPZA2, BASP1, PLA2G4A, ERMP1, AOPEP, TRIB2, NPY2R, MMRN1, FER1L5, DOCK4, DEPDC7,
ANKRD53, ZSWIM6, STK32B, HNRNPU, NUDT3, ZNF471, NCAPD2, ARIH2OS, PI4KB, ELAVL4, NDUFB10, PROS1, FBXL17, GDPD5, MRPS15, PEMT, PCM1, ARHGAP21, MAP3K19, RPL26, LIX1L, BNIP3, MAP1LC3A, DCTD, MFSD6,
SLC35H1, EHHADH, ANKRD46, ZFYVE16, TSHZ1, ZFC3H1, CTDSP1, DNAJB11, PLAA, RBM19, MARK1, TBC1D8B, RFC3, EGR3, HPS4, PTRH2, MATR3, RAD54L2, GABARAPL1, DNMT3A, POU6F1, SGO2, TECTA, TRA2A, SSU72,
MED16, ALAS1, SUFU, RGS2, CEP295, MKNK2, PGAP4, CEMP1, RETNLB, MAD2L1BP, JPT1, ATOH1, STIL, KATNAL2, SAMD5, KLHL26, LIMK2, C12orf60, RNFT2, SEC62, ZSCAN1, ZNF816, MINK1, PPTC7, SLC68A1,
ZNF213, SPIRE2, BRSK1, BCR, IGF2R, SCAMP2, RUNX2, ZNF860, TMTC2, HPCAL4, MAF1, LSM7, PSMC1, PRPS1, STAT5A, KCNK17, KCNH2, ZNF462, CNOT6, SIGMAR1, ELP1, CDC7, P3H3, PEX1, USP48,
SGPP1, DEPDC4, MCCC2, FHIT, NPR2, CUX1, OPTN, LIN28A, ROMO1, PGAP3, ABRAXAS2, RHEB, ICMT, MOB3B, CAMK1G, ZDHHC7, TRAV20, TBXAS1, POLQ, BRCC3, CHD3, STAG3, NHERF1, CSKMT, ALOX12,
TCAIM, NSL1, DIPK2A, ABI1, AGPAT4, TNFSF15, C8orf33, RALGAPB, ZNF483, PPP1R12B, GPX2, ANKRA2, GLS2, F11R, UBQLN4, PELI1, RAB4B, TMX3, C1orf21, PRPF38B, TSPO2, CIRSR, IBTK, MAP10, MIPOL1,
TMSB15B, WFDC2, VPS4B, KIF17, F2RL2, MAP2K4, MRPL16, NGRN, PISD, ACBD6, ATP8B4, OSBPL11, ELOVL6, DOCK7, NARS1, ANKRD17, GATAD2A, PI16, EXOSC1, TAFA3, RUNDC3A, SUB1, BLVRB, DESI2, KLHL8,
SH3BP5L, RPS14, UBA52, FBXO22, PAK5, DGKH, AIFM1, ERLEC1, ZNF684, YIPF3, MARF1, CFAP221, TAGLN2, ACSL3, NKIRAS1, SEC31A, COQ9, XKR6, ZMAT5, KPNA1, PSMC2, UBE3B, LPAR6, CLCN4, DDX59,
CEACAM5, GLIPR1, DPM3, PDE8B, DNAJA2, CLDN12, CHDH, CHML, ABCA6, EGF, GAB1, GTPBP3, GADD45A, HSPA6, TIGD1, RANBP9, LPAR2, TMA7, TNIP2, PEX10, FBXO30, ARIH1, DLGAP4, TMCO2, DYNC1I2,
TTC17, CAPN14, HCFC2, TRIM24, SESN2, RPF2, PRMT9, PSME3, ARID2, TLDC2, VPS16, ZNF443, CERKL, PPP3CA, PTPN9, STAG1, SERTAD1, ITPRIP, MYCBP2, EIF4EBP2, ZNF324B, SERPINA3, JAG1, SRFBP1, MRPL44,
MISO1, PDE2A, STX6, SHFL, BORCS7-ASMT, NASP, RHOT2, CWC15, MBOAT1, TOMM34, BSN, SLC60A2, BACE1, ZMYM3, SPTB, ING2, ZNF558, REL, NIT2, WDR90, GBP1, ZNF70, TAPBPL, PREB, ELP6,
SLC49A4, UBE2H, CXXC4, PET100, ZNF550, CFAP126, PEG3, POLD2, TIMM21, ZGRF1, DDX19B, METTL18, XPOT, C4BPB, MMS19, ISL1, RPS15, MAPK1, FAM20B, OLA1, RPL12, ZNF225, LRIG2, SPACA5, DYNLRB1,
GUF1, RFX6, ARFRP1, RPL22, CCDC9B, TINF2, PSMD9, ACER2, THAP4, ASF1A, INSYN2B, SLC25A28, EDC3, FXYD7, NIPSNAP3A, TFAP2E, LRRC69, MAST3, POLR2A, SNAP29, SCRN2, HMCN1, ETV5, HOXB3, SMPD1,
AGFG2, NIBAN1, MAGI1, ETFA, MARCHF7, C11orf52, CPOX, NUP54, CXCL17, ZNF174, VPS35, ACTN4, SPOCD1, DPP6, TIPE1, PIGF, SYNJ1, KIF14, SMC1B, SLC1A1, MAD2L1, LRP10, ZSCAN26, FOXJ3, IKBIP,
ZNF813, CRBN, BTBD3, MRGBP, LMBRD1, USP19, FERMT3, ERO1B, SLC25A47, MARCHF8, TCAF1, OR10H3, MAGED2, NINJ1, LOC402624, APOBEC4, SLC39A11, ALPK1, RPL32, DDOST, RNF121, ATAD3B, RASL10B, GEMIN5, RBM34,
SERINC5, NRP1, ZDHHC21, OFD1, CRYBG3, RWDD1, PEX39, RECQL, ZSWIM3, FAM120C, BAZ2A, B4GALT6, SWSAP1, NSMCE1, BAG1, PSMB7, NRSN2, OAZ1, NSMCE3, EDA, IFT56, CENPE, FXR2, RND2, SPATA2,
ACTR2, MYO6, TRAPPC2L, TBC1D1, SELENOV, ELOA2, DUSP4, CCDC191, MRPS35, CCPG1, WDR37, PCNP, PHF7, PCID2, PRPSAP1, SCAF4, LRRIQ1, NDUFAF5, EVX1, NT5C3A, GFM2, CXCR4, MADD, HNRNPK, TMEM67,
MYH10, C1orf52, MLH1, FN3KRP, MAGEL2, KIF15, LACTB, CDKN3, TSNAXIP1, TTLL12, PTS, FTH1, STMN2, TTC16, FAM156A, CNNM4, ZNF567, PRP4K, CLDN22, ACIN1, NFKBIE, GLMP, STRN4, ETV1, MRPL35,
TNRC6C, SMARCA2, UBOX5, KRCC1, FBXO42, HSDL2, LIMCH1, H2BC21, ZNF441, PCSK1N, KLHL41, TPCN2, PLAGL1, RPS6KA1, FANCA, VAMP4, XPA, COX6A1, ATR, FMC1, SH2D7, CEP104, PSRC1, NME2, ALG11,
ALKBH4, ARVCF, MYO1E, MMD, PSMA4, RNFT1, IQCE, PHACTR4, NUDT13, VWA3B, KCNT2, FAM187A, TNFSF12, CDK19, KIF6, LRFN4, SLC1A4, TUBG1, ZNF582, KANK2, CNTRL, PRAF2, CSTPP1, RAPGEF5, LARP6,
SEMA3F, MID1IP1, NDUFAF1, CEP57, BLZF1, BEST3, ZNF107, ZNF554, GIMD1, OXCT1, ZCRB1, MR1, PDRG1, UBXN10, PCLAF, NDUFA12, RABAC1, PKD1, UPF3A, CPAP, RTF2, PABPN1, CCAR1, KCTD19, XPR1,
IL24, PCBD2, TRMT10C, P4HB, NTPCR, NAGA, SIN3B, ASL, PSD2, ZNF839, DPY19L3, SELENOO, PDK4, SPRED2, C2orf69, DPH5, NXPH4, WDR38, CFAP53, EML2, LDHD, ARHGEF16, TRPV3, CAMK1, CPA1
